# Rere (arginine glutamic acid dipeptide (RE) repeats)

Organism: Mus musculus
Source: TFLink, small-scale evidence

Targets (1):
- Rarb (retinoic acid receptor, beta): inferred by curator [TRRUST]; PMID 29087512, 20164929
